Organism: Rattus norvegicus
Source: Gene Ontology annotations
Aspect: biological process
Evidence codes: IEA electronic annotation; ISO sequence orthology; ISS sequence or structural similarity

Genes annotated directly (2):
- Stoml2 (stomatin like 2): involved in, ISS; IEA; ISO
- Thg1l (tRNA-histidine guanylyltransferase 1-like): involved in, ISS; ISO

GO term: stress-induced mitochondrial fusion
Merging of two or more mitochondria within a cell to form a single compartment, as a result of a disturbance in cellular homeostasis.
Identifier: GO:1990046
Parent terms: is a mitochondrial fusion; is a cellular response to stress
